Organism: Homo sapiens
Source: Harmonizome dataset GeneRIF Biological Term Annotations
Set type: biological term
Association: gene-biological term associations from literature-supported statements describing functions of genes
Measurement: association by literature curation

Genes (40):
ABCB5, ACE, ACE2, ADAM10, ADAM17, AGTRAP, APOE, APP, BSG, CCL19, CCL2, CCL21, CD163, CD1A, CD44, CD83, CDH5, CNR2, CXCL8, CXCR3, F2RL1, ITGAM, KCNJ10, LILRB1, LRPAP1,
MCAM, NOS3, NR2E1, POU5F1, PROM1, SELL, SLC16A7, SPP1, STAT1, STAT3, TAC1, TFE3, THY1, TNC, TSC2

Gene list: perivascular
